BRSK1
Homo sapiens, Harmonizome dataset KEA Substrates of Kinases

BR serine/threonine kinase 1.  (NCBI Entrez Gene Database, 84446)

Link: http://www.ncbi.nlm.nih.gov/gene/84446
Set type: kinase
Association: substrate-kinase associations from low-throughput or high-throughput phosphoproteomics data
Measurement: association by data aggregation

Genes (7):
- PRKAA1 (protein kinase AMP-activated catalytic subunit alpha 1)
- HSPA1A (heat shock protein family A (Hsp70) member 1A)
- CDC25B (cell division cycle 25B)
- CDC25C (cell division cycle 25C)
- WEE1 (WEE1 G2 checkpoint kinase)
- TUBG1 (tubulin gamma 1)
- BRSK1 (BR serine/threonine kinase 1)
